Organism: Homo sapiens
Source: Harmonizome dataset Pathway Commons Protein-Protein Interactions
Set type: interacting protein
Association: protein-protein associations from low-throughput or high-throughput protein-protein interaction data
Measurement: association by data aggregation

Genes (9):
FYN, S100B, RGS9, PRKG1, GUCA2B, PRKG2, GUCA1B, TUBA4A, GUCA1A

Set: GUCY2D
guanylate cyclase 2D, membrane (retina-specific). This gene encodes a retina-specific guanylate cyclase, which is a member of the membrane guanylyl cyclase family. Like other membrane guanylyl cyclases, this enzyme has a hydrophobic amino-terminal signal sequence followed by a large extracellular domain, a single membrane spanning domain, a kinase homology domain, and a guanylyl cyclase catalytic domain. In contrast to other membrane guanylyl cyclases, this enzyme is not activated by natriuretic peptides. Mutations in this gene result in Leber congenital amaurosis and cone-rod dystrophy-6 diseases. [provided by RefSeq, Dec 2008] (NCBI Entrez Gene Database, 3000)
Link: http://www.ncbi.nlm.nih.gov/gene/3000
